Organism: Homo sapiens
Source: ChEA3 tissue library, colon
Content: genes co-expressed with the factor in samples of this tissue

Co-expressed genes (300):
GRIN2C, LMX1B, THOC5, ANKRD11, CTB-50L17.10, TMEM151A, ACTR5, SRP68, LHX2, DNMT1, TNNT1, TONSL, CHD5, ELAVL1, DDX46, CCDC124, XAB2, NPLOC4, DRC4, RASGEF1A, EXOSC2, TBC1D30, TLCD5, DIRAS1, ONECUT3,
SFSWAP, RABEPK, GTF3C1, CPNE7, GOLGA8K, SAFB, EIF5B, ATP2A1, TCOF1, OTX1, SYN2, GTSF1, MAPK12, SF3B2, B4GALNT1, ZNF385B, ANKRD19P, POLE, LUC7L3, FOXD4L5, CHD4, DDX10, AP1S3, KHSRPP1, DUOX1,
CEP95, PPP1R1C, CSPP1, UNC13A, MAGEB2, NOL9, RRP36, RFT1, HEATR6, FOXK2, R3HDM1, DDX24, DHX30, BCORL1, RAB36, PLAC8L1, PABPC4, CHAF1A, EXOSC9, UBE2O, PNN, GTPBP4, HOXC9, RBM17, NKX1-2,
CPA4, PRPF8, ARHGEF19, KIF18B, GSTM3P1, MAPT, SRRD, POLR2A, KCNH3, TMEM221, DFFA, NPHP4, NAT10, M1AP, SNRNP200, TFAP2E, ZNF202, MAST1, AFG3L1P, SNAPC4, RECQL4, AIRIM, HIF1AN, SLC4A3, CUEDC2,
TIAL1, EIF3A, DDX51, NOC2L, TNNI3, EXTL3, ATAD3A, NLRP2, GNL2, NKX2-8, SAMD4B, POP1, MYH15, NKX6-1, MTHFD1L, TOP1MT, SLC25A33, TUBGCP4, SSRP1, SYTL3, EME1, ZC3H13, CSAG3, POLR3K, CGB7,
KLHL17, AMZ2, AKAP12, FBXO41, ART5, PPRC1, DBN1, UTP4, AOC2, SUFU, NASP, KLHDC4, BOP1, FBXL16, TAF3, ABHD10, HCN4, MSLNL, ISYNA1, MRM3, BTRC, DNAAF3, POLR1A, GABRQ, IGF2BP3,
SLC10A4, FAM234B, URB1, GTPBP3, MRPS23, WRAP73, RP11-281P11.1, PAX2, ARL14EPL, ATAD3B, CASP2, POLR3D, ERCC2, SLC25A32, YBX3, CSNK2A2, CLSPN, KDM2B, SUPT6H, SMARCC1, IFT54, FTSJ3, GPAT2, ANKRD40, FANCE,
SHOX2, NUP107, ESF1, SAE1, RTBDN, SRSF6, PACSIN1, OSBP2, CAD, ANKRD13B, ANP32B, TUBD1, USP39, IPO9, SEC14L4, DMKN, MED13L, ADGRL1, UBFD1, DNAJC7, PRMT1, TP73, ARHGEF10, NT5C3B, CACNA1B,
HGS, AP3S1, HBE1, SSH1, ICAM5, DHX37, TACC3, POLR3H, MEIOSIN, DDX19A, XPO5, MCM3, SYT17, AC068134.10, PARP2, TCF25, CCDC150, SRRT, RAB3IL1, MAGEA2, PNPLA5, SLC22A31, DDX42, TTF2, MKI67,
GPATCH4, NAA25, PDP1, NCAPH2, RP1-27O5.3, PCGF6, ELFN2, YLPM1, PRRT4, EDRF1, RUVBL2, HSP90AB1, TECTA, OTUD3, CRLF1, EIF4G1, CDC6, WWC1, TAF9P3, ASIC1, FRMD5, NALF2, DCBLD2, QSOX2, RBM26,
SHISA8, TYMS, CDT1, HNRNPD, ASB1, SYMPK, MCIDAS, NUP188, CDH22, RBMXL2, PRSS53, TNRC6A, TENT4A, RPA1, NAA15, ENTR1, PKN3, GRIN2D, GNB3, FXR1, LARGE2, KCNJ12, CHAF1B, RANBP9, PABIR2,
IRX4, AATF, CTB-60B18.23, FOXC1, POM121C, PDE4A, HMGXB4, PLEKHH3, TIAM1, RBM19, KHSRP, ADSL, WNT16, MAGEA3, WDR62, SHCBP1, ARHGEF4, UHRF1, FDXR, SARDH, CCNE1, FARSA, RP11-159D12.5, MSH5, CST6

Transcription factor: TERF2 (telomeric repeat binding factor 2)
